Set: TISOTUMAB VEDOTIN
Species: Homo sapiens
Database: Harmonizome dataset DGIdb Drug Targets 2026
Link: https://dgidb.org/results?searchType=drug&searchTerms=TISOTUMAB VEDOTIN
Set type: drug
Association: protein-drug associations by data aggregation and curation
Measurement: association by data aggregation

Genes (16):
- F3 (coagulation factor III, tissue factor)
- TUBA4A (tubulin alpha 4a)
- TUBB2B (tubulin beta 2B class IIb)
- TUBA3E (tubulin alpha 3e)
- TUBA3C (tubulin alpha 3c)
- TUBB4A (tubulin beta 4A class IVa)
- TUBA1C (tubulin alpha 1c)
- TUBB3 (tubulin beta 3 class III)
- TUBB6 (tubulin beta 6 class V)
- TUBB8 (tubulin beta 8 class VIII)
- TUBA1B (tubulin alpha 1b)
- TUBA1A (tubulin alpha 1a)
- TUBB4B (tubulin beta 4B class IVb)
- TUBB2A (tubulin beta 2A class IIa)
- TUBB1 (tubulin beta 1 class VI)
- TUBB (tubulin beta class I)
